Organism: Homo sapiens
Source: Enrichr library GWAS Catalog 2025
Set type: genes mapped to variants associated with a trait
Resource: https://www.ebi.ac.uk/gwas

Genes (24):
- ABTB3 (ankyrin repeat and BTB domain containing 3)
- ANXA11 (annexin A11)
- APOL1 (apolipoprotein L1)
- CNKSR3 (CNKSR family member 3)
- CNTNAP2 (contactin associated protein 2)
- GUCY1A1 (guanylate cyclase 1 soluble subunit alpha 1)
- IGSF22 (immunoglobulin superfamily member 22)
- ITGA6 (integrin subunit alpha 6)
- ITPR1 (inositol 1,4,5-trisphosphate receptor type 1)
- KCNH7 (potassium voltage-gated channel subfamily H member 7)
- KDM4D (lysine demethylase 4D)
- MAT1A (methionine adenosyltransferase 1A)
- MED13L (mediator complex subunit 13L)
- MYH9 (myosin heavy chain 9)
- NAV3 (neuron navigator 3)
- SCAF8 (SR-related CTD associated factor 8)
- SMIM13 (small integral membrane protein 13)
- SORCS3 (sortilin related VPS10 domain containing receptor 3)
- SOX11 (SRY-box transcription factor 11)
- SUCLG2 (succinate-CoA ligase GDP-forming subunit beta)
- TBC1D31 (TBC1 domain family member 31)
- TNFRSF19 (TNF receptor superfamily member 19)
- TTC21B (tetratricopeptide repeat domain 21B)
- XRCC2 (X-ray repair cross complementing 2)

Gene list: DIABETIC KIDNEY DISEASE
